# [18F]fluoroethylflumazenil

Organism: Homo sapiens
Source: Probes & Drugs

Targets (6):
- GABRA1 (gamma-aminobutyric acid type A receptor subunit alpha1): allosteric modulator
- GABRA2 (gamma-aminobutyric acid type A receptor subunit alpha2): allosteric modulator
- GABRA3 (gamma-aminobutyric acid type A receptor subunit alpha3): allosteric modulator
- GABRA4 (gamma-aminobutyric acid type A receptor subunit alpha4): allosteric modulator
- GABRA5 (gamma-aminobutyric acid type A receptor subunit alpha5): allosteric modulator
- GABRA6 (gamma-aminobutyric acid type A receptor subunit alpha6): allosteric modulator
